Organism: Rattus norvegicus
Source: miRecords validated targets

Validated targets (3):
- Cntn4 (contactin 4): PMID 18258830
- Scn3a (sodium voltage-gated channel alpha subunit 3): PMID 18258830
- Vim (vimentin): PMID 18258830

microRNA: rno-miR-223
